Organism: Homo sapiens
Source: Enrichr library Jensen TISSUES
Set type: genes or proteins expressed in a tissue or cell type
Resource: http://tissues.jensenlab.org/

Genes (23):
TSKU, KRT27, SPEN, TYR, KRTAP5-5, SPICE1, KRTAP4-3, KRT15, KRTAP5-4, MPZ, MTMR2, KRTAP5-1, RPSA, KRT73, KRT71, OMP, PRX, PMP22, PIK3CA, CBY2, KRTAP11-1, GAST, GJB1

Gene set: Bulb
